# positive regulation of vernalization response

Organism: Arabidopsis thaliana
Source: Gene Ontology annotations
Aspect: biological process
Evidence codes: IBA biological aspect of ancestor; IEP expression pattern; IGI genetic interaction; IMP mutant phenotype

Any process that activates or induces the rate of the vernalization response, by which induction of flowering is normally caused by extended exposure to cold temperatures.

Genes annotated directly (3):
- AGL24 (AGAMOUS-like 24): involved in, IEP PMID:12609028
- FES1 (Zinc finger C-x8-C-x5-C-x3-H type family protein): acts upstream of or within, IGI with FRI PMID:16291783 | involved in, IBA
- SKB1 (SHK1 binding protein 1): acts upstream of or within, IMP PMID:18178621

Identifier: GO:0010220
Synonyms: up regulation of vernalization response; up-regulation of vernalization response; upregulation of vernalization response
Parent terms: is a regulation of vernalization response; is a positive regulation of response to stimulus
Regulates: positively regulates vernalization response
